Gene group: Type 2 receptor serine/threonine kinases
Species: Homo sapiens
Database: HGNC gene groups
Description: References: PMID:27638177.
Identifier: HGNC group 346
Parent terms: subgroup of Receptor serine/threonine kinase family (RSTK)

Members (5):
- ACVR2B (activin A receptor type 2B)
- TGFBR2 (transforming growth factor beta receptor 2)
- BMPR2 (bone morphogenetic protein receptor type 2)
- ACVR2A (activin A receptor type 2A)
- AMHR2 (anti-Mullerian hormone receptor type 2)
